Disease: ischemic stroke
Species: Homo sapiens
Database: Alliance of Genome Resources disease annotations
Description: A stroke that is characterized by a blood clot in a blood vessel blocking blood flow to the brain.
Identifier: DOID:0051062
Parent terms: is a stroke
Evidence codes: IEA electronic annotation

Associated genes (6):
- CRLF2 (cytokine receptor like factor 2): marker via orthology, IEA based on Crlf2 (Rno)
- GRIN1 (glutamate ionotropic receptor NMDA type subunit 1): implicated via orthology, IEA based on Grin1 (Rno)
- GRIN3A (glutamate ionotropic receptor NMDA type subunit 3A): marker via orthology, IEA based on Grin3a (Rno)
- IL7R (interleukin 7 receptor): marker via orthology, IEA based on Il7r (Rno)
- PPP2CA (protein phosphatase 2 catalytic subunit alpha): marker via orthology, IEA based on Ppp2ca (Rno)
- TSLP (thymic stromal lymphopoietin): marker via orthology, IEA based on Tslp (Rno)
